Organism: Canis lupus familiaris
Source: Gene Ontology annotations
Aspect: molecular function
Evidence codes: IBA biological aspect of ancestor; IEA electronic annotation

Genes annotated directly (1):
- CALD1 (caldesmon 1): enables, IEA; IBA

Genes annotated directly: enables, IEA (9):
- LARP6 (La ribonucleoprotein 6, translational regulator)
- TRIM32 (tripartite motif containing 32)
- MOBP (myelin associated oligodendrocyte basic protein)
- VEZT (vezatin, adherens junctions transmembrane protein)
- RALA (RAS like proto-oncogene A)
- NPHS1 (NPHS1 adhesion molecule, nephrin)
- MYBPC3
- TRPM7 (transient receptor potential cation channel subfamily M member 7)
- ARFGEF1 (ADP ribosylation factor guanine nucleotide exchange factor 1)

Genes annotated directly: enables, IBA; IEA (5):
- TRAK2 (trafficking kinesin protein 2)
- MYRIP
- MLPH (melanophilin)
- TRAK1 (trafficking kinesin protein 1)
- HAP1 (huntingtin associated protein 1)

Further genes annotated to more specific terms (31):
- A0A8I3N433
- A0A8I3N4K0
- A0A8I3NNA5
- A0A8I3P5X9
- A0A8I3Q9G4
- CALML4 (calmodulin like 4)
- CORO1A (coronin 1A)
- GCSAM (germinal center associated signaling and motility)
- IQGAP3 (IQ motif containing GTPase activating protein 3)
- LIMCH1 (LIM and calponin homology domains 1)
- LLGL1 (LLGL scribble cell polarity complex component 1)
- LLGL2 (LLGL scribble cell polarity complex component 2)
- LMTK2 (lemur tyrosine kinase 2)
- MYL12B
- MYLK2
- MYOC (myocilin)
- NKD2 (NKD inhibitor of WNT signaling pathway 2)
- PYCARD (PYD and CARD domain containing)
- RAB10 (RAB10, member RAS oncogene family)
- RAB11A (RAB11A, member RAS oncogene family)
- RAB25 (RAB25, member RAS oncogene family)
- RAB27A (RAB27A, member RAS oncogene family)
- RAB39B (RAB39B, member RAS oncogene family)
- RAB3A (RAB3A, member RAS oncogene family)
- RAB6A (RAB6A, member RAS oncogene family)
- RAB6B (RAB6B, member RAS oncogene family)
- SPATA6 (spermatogenesis associated 6)
- SPATA6L (spermatogenesis associated 6 like)
- SPTBN5 (spectrin beta, non-erythrocytic 5)
- STXBP5 (syntaxin binding protein 5)
- STXBP5L (syntaxin binding protein 5L)

GO term: myosin binding
Binding to a myosin; myosins are any of a superfamily of molecular motor proteins that bind to actin and use the energy of ATP hydrolysis to generate force and movement along actin filaments.
Identifier: GO:0017022
Parent terms: is a cytoskeletal protein binding
Child terms with annotated genes: myosin I binding (1); myosin V binding (8); myosin light chain binding (5); myosin heavy chain binding (12); myosin II binding (6); myosin VI binding (2)
